Bowen's Disease
Homo sapiens, Rat Genome Database disease ontology annotations

A persistent progressive non-elevated red scaly or crusted plaque which is due to an intradermal carcinoma and is potentially malignant. Atypical squamous cells proliferate through the whole thickness of the epidermis. The lesions may occur anywhere on the skin surface or on mucosal surfaces. The cause most frequently found is trivalent arsenic compounds. Freezing, cauterization or diathermy coagulation is often effective. (From Rook et al., Textbook of Dermatology, 4th ed, pp2428-9)

Identifier: DOID:9007170
Synonyms: Bowen Disease; Bowens Disease
Parent terms: is a squamous cell carcinoma
Evidence codes: EXP inferred from experiment; IEP expression pattern

Genes annotated directly (6):
- TFAM (transcription factor A, mitochondrial): EXP from CTD PMID:21514422
- PPARGC1A (PPARG coactivator 1 alpha): EXP from CTD PMID:21514422
- CDKN1A (cyclin dependent kinase inhibitor 1A): IEP PMID:10583111
- NRF1 (nuclear respiratory factor 1): EXP from CTD PMID:21514422
- CCNE1 (cyclin E1): IEP PMID:17471573
- CCND1 (cyclin D1): EXP from CTD PMID:29103775
